microRNA set: GO0019904 protein domain specific binding
Species: Mus musculus
Database: miEAA, miRWalk GO mature

microRNAs (62):
mmu-let-7d-5p, mmu-miR-223-3p, mmu-miR-338-3p, mmu-miR-181a-5p, mmu-miR-30e-5p, mmu-mir-100, mmu-miR-155-5p, mmu-mir-137, mmu-miR-340-5p, mmu-miR-301b-3p, mmu-miR-219a-5p, mmu-miR-362-5p, mmu-miR-218-5p, mmu-miR-149-5p, mmu-miR-92a-3p, mmu-miR-30c-5p, mmu-miR-195a-5p, mmu-miR-451a, mmu-miR-203-3p, mmu-miR-135a-5p, mmu-miR-16-5p, mmu-miR-136-5p, mmu-miR-9-5p, mmu-miR-425-5p, mmu-let-7b-5p,
mmu-miR-145a-5p, mmu-miR-2861, mmu-miR-206-3p, mmu-miR-211-5p, mmu-miR-217-5p, mmu-miR-324-3p, mmu-miR-23a-3p, mmu-miR-148a-3p, mmu-miR-133a-3p, mmu-miR-26a-5p, mmu-miR-1a-3p, mmu-miR-93-5p, mmu-miR-22-3p, mmu-miR-449a-5p, mmu-miR-363-3p, mmu-miR-204-5p, mmu-miR-17-5p, mmu-miR-541-5p, mmu-miR-190a-5p, mmu-miR-205-5p, mmu-miR-34b-5p, mmu-miR-7b-5p, mmu-mir-132, mmu-miR-133a-5p, mmu-miR-124-3p,
mmu-mir-29a, mmu-miR-15a-5p, mmu-miR-199a-5p, mmu-miR-132-3p, mmu-miR-297a-5p, mmu-miR-19b-3p, mmu-miR-503-5p, mmu-miR-758-3p, mmu-miR-122-5p, mmu-miR-34c-5p, mmu-miR-34a-5p, mmu-miR-24-3p
